Organism: Homo sapiens
Source: Harmonizome
Sets of proteins targeted by drugs by manual literature curation

CYCS (Protoporphyrin Ix Containing Zn)
PYGM (2-(Beta-D-Glucopyranosyl)-5-Methyl-1,2,3-Benzimidazole)
KDR (6-chloro-N-pyrimidin-5-yl-3-{[3-(trifluoromethyl)phenyl]amino}-1,2-benzisoxazole-7-carboxamide)
MAPK14 (N-cyclopropyl-4-methyl-3-[1-(2-methylphenyl)phthalazin-6-yl]benzamide)
CS, SPR (Oxaloacetate Ion)
AKR1C1 (4-[(1R,2S)-1-ethyl-2-(4-hydroxyphenyl)butyl]phenol)
NOS2 ((2S)-2-methyl-2,3-dihydrothieno[2,3-f][1,4]oxazepin-5-amine)
BACE1 (N~3~-[5-(1H-INDOL-6-YL)-2-(PYRIDIN-2-YLMETHOXY)BENZYL]PYRIDINE-2,3-DIAMINE)
FKBP1A ((3r)-4-(P-Toluenesulfonyl)-1,4-Thiazane-3-Carboxylicacid-L-Phenylalanine Ethyl Ester)
DPP4 ((3R)-4-[(3R)-3-AMINO-4-(2,4,5-TRIFLUOROPHENYL)BUTANOYL]-3-METHYL-1,4-DIAZEPAN-2-ONE; A N-carbonyldiazepane that has formula C16H20F3N3O2. (Chemical Entities of Biological Interest Ontology, CHEBI_40138))
PLA2G2A (6-Phenyl-4(R)-(7-Phenyl-Heptanoylamino)-Hexanoic Acid)
HDAC7, HDAC8 (7-[4-(Dimethylamino)Phenyl]-N-Hydroxy-4,6-Dimethyl-7-Oxo-2,4-Heptadienamide)
CCNA2 (5-[5,6-BIS(METHYLOXY)-1H-BENZIMIDAZOL-1-YL]-3-{[1-(2-CHLOROPHENYL)ETHYL]OXY}-2-THIOPHENECARBOXAMIDE)
PTPN1 (2-(Oxalyl-Amino)-4,5,6,7-Tetrahydro-Thieno[2,3-C]Pyridine-3-Carboxylic Acid)
SRC (1-cyclobutyl-3-(3,4-dimethoxyphenyl)-1H-pyrazolo[3,4-d]pyrimidin-4-amine)
HSP90AA1 (9-Butyl-8-(2-Chloro-3,4,5-Trimethoxy-Benzyl)-9h-Purin-6-Ylamine)
CTRB1 (D-1-(4-CHLOROPHENYL)-2-(ACETAMIDO)ETHANE BORONIC ACID)
MAPKAPK2, MAPKAPK3 (2-[2-(2-FLUOROPHENYL)PYRIDIN-4-YL]-1,5,6,7-TETRAHYDRO-4H-PYRROLO[3,2-C]PYRIDIN-4-ONE)
PTPN1 (2-[(7-HYDROXY-NAPHTHALEN-1-YL)-OXALYL-AMINO]-BENZOIC ACID)
AKR1B1 ({3-[(4,5,7-TRIFLUORO-1,3-BENZOTHIAZOL-2-YL)METHYL]-1H-INDOL-1-YL}ACETIC ACID)
HPRT1 (3h-Pyrazolo[4,3-D]Pyrimidin-7-Ol; A pyrazolopyrimidine that has formula C5H4N4O. (Chemical Entities of Biological Interest Ontology, CHEBI_44995))
EPHX2 (7-{[(CYCLOHEXYLAMINO)CARBONYL]AMINO}HEPTANOIC ACID)
CTSB (N-{[(2S,3S)-3-(ETHOXYCARBONYL)OXIRAN-2-YL]CARBONYL}-L-ISOLEUCYL-L-ALANINE)
DHFR (Sri-9662)
PTPN1 (2-(Carboxymethoxy)-5-[(2s)-2-({(2s)-2-[(3-Carboxypropanoyl)Amino] -3-Phenylpropanoyl}Amino)-3-Oxo-3-(Pentylamino)Propyl]Benzoic Acid)
PTPN1 (2-(Oxalyl-Amino)-Benzoic Acid)
CTSS (N-[1-(AMINOMETHYL)CYCLOPROPYL]-3-(BENZYLSULFONYL)-N~2~-[(1S)-2,2,2-TRIFLUORO-1-(4-HYDROXYPHENYL)ETHYL]-L-ALANINAMIDE)
MMP3 (R-2-{[4'-Methoxy-(1,1'-Biphenyl)-4-Yl]-Sulfonyl}-Amino-6-Methoxy-Hex-4-Ynoic Acid)
F2 (N-[(2R,3S)-3-AMINO-2-HYDROXY-4-PHENYLBUTYL]NAPHTHALENE-2-SULFONAMIDE)
CTRB1 (1,1,1-TRIFLUORO-3-((N-ACETYL)-L-LEUCYLAMIDO)-4-PHENYL-BUTAN-2-ONE(N-ACETYL-L-LEUCYL-L-PHENYLALANYL TRIFLUOROMETHYL KETONE))

Collection: DrugBank Drug Targets
